# REACTOME_OLFACTORY_SIGNALING_PATHWAY

Organism: Mus musculus
Source: MSigDB 2026.2.Mm, Reactome pathways

Olfactory Signaling Pathway

Members (90):
- Or2j3 (olfactory receptor family 2 subfamily J member 3)
- Or5p80 (olfactory receptor family 5 subfamily P member 80)
- Or10j5 (olfactory receptor family 10 subfamily J member 5)
- Or8k3 (olfactory receptor family 8 subfamily K member 3)
- Or6f1 (olfactory receptor family 6 subfamily F member 1)
- Or10s1 (olfactory receptor family 10 subfamily S member 1)
- Or1e35 (olfactory receptor family 1 subfamily E member 35)
- Or4d2b (olfactory receptor family 4 subfamily D member 2B)
- Or1e16 (olfactory receptor family 1 subfamily E member 16)
- Or10h1 (olfactory receptor family 10 subfamily H member 1)
- Or1e1 (olfactory receptor family 1 subfamily E member 1)
- Gng13 (guanine nucleotide binding protein (G protein), gamma 13)
- Or51ai2 (olfactory receptor family 51 subfamily AI member 2)
- Or4f17 (olfactory receptor family 4 subfamily F member 17)
- Or1e23 (olfactory receptor family 1 subfamily E member 23)
- Or2t29 (olfactory receptor family 2 subfamily T member 29)
- Or51d1 (olfactory receptor family 51 subfamily D member 1)
- Or8u9 (olfactory receptor family 8 subfamily U member 9)
- Or5k1 (olfactory receptor family 5 subfamily K member 1)
- Or8d23 (olfactory receptor family 8 subfamily D member 23)
- Or1e1c (olfactory receptor family 1 subfamily E member 1C)
- Or2t49 (olfactory receptor family 2 subfamily T member 49)
- Or10g9b (olfactory receptor family 10 subfamily G member 9B)
- Or7c70 (olfactory receptor family 7 subfamily C member 70)
- Or51e1 (olfactory receptor family 51 subfamily E member 1)
- Or1e26 (olfactory receptor family 1 subfamily E member 26)
- Or10h5 (olfactory receptor family 10 subfamily H member 5)
- Or5d14 (olfactory receptor family 5 subfamily D member 14)
- Or4l1 (olfactory receptor family 4 subfamily L member 1)
- Or1e20 (olfactory receptor family 1 subfamily E member 20)
- Or56a5 (olfactory receptor family 56 subfamily A member 5)
- Or10h1b (olfactory receptor family 10 subfamily H member 1B)
- Or8b3 (olfactory receptor family 8 subfamily B member 3)
- Or7d9 (olfactory receptor family 7 subfamily D member 9)
- Or5al1 (olfactory receptor family 5 subfamily AL member 1)
- Or2t43 (olfactory receptor family 2 subfamily T member 43)
- Or1e31 (olfactory receptor family 1 subfamily E member 31)
- Or2a57 (olfactory receptor family 2 subfamily A member 57)
- Or1e30 (olfactory receptor family 1 subfamily E member 30)
- Or8b56 (olfactory receptor family 8 subfamily B member 56)
- Or11h4b (olfactory receptor family 11 subfamily H member 4B)
- Or2t1 (olfactory receptor family 2 subfamily T member 1)
- Or2t48 (olfactory receptor family 2 subfamily T member 48)
- Or1e25 (olfactory receptor family 1 subfamily E member 25)
- Or6p1 (olfactory receptor family 6 subfamily P member 1)
- Or1d2 (olfactory receptor family 1 subfamily D member 2)
- Gnal (guanine nucleotide binding protein, alpha stimulating, olfactory type)
- Or14a260 (olfactory receptor family 14 subfamily A member 260)
- Or2a51 (olfactory receptor family 2 subfamily A member 51)
- Or10g3 (olfactory receptor family 10 subfamily G member 3)
- Or7g27 (olfactory receptor family 7 subfamily G member 27)
- Or14j1 (olfactory receptor family 14 subfamily J member 1)
- Or3a1 (olfactory receptor family 3 subfamily A member 1)
- Or2f1 (olfactory receptor family 2 subfamily F member 1)
- Or10g7 (olfactory receptor family 10 subfamily G member 7)
- Gnb1 (guanine nucleotide binding protein (G protein), beta 1)
- Or11a4 (olfactory receptor family 11 subfamily A member 4)
- Or1e19 (olfactory receptor family 1 subfamily E member 19)
- Or9g20 (olfactory receptor family 9 subfamily G member 20)
- Or4q3 (olfactory receptor family 4 subfamily Q member 3)
- Or1e34 (olfactory receptor family 1 subfamily E member 34)
- Or2w3 (olfactory receptor family 2 subfamily W member 3)
- Or2t46 (olfactory receptor family 2 subfamily T member 46)
- Or1n2 (olfactory receptor family 1 subfamily N member 2)
- Or2a20 (olfactory receptor family 2 subfamily A member 2)
- Or2t47 (olfactory receptor family 2 subfamily T member 47)
- Or1e21 (olfactory receptor family 1 subfamily E member 21)
- Or4c12 (olfactory receptor family 4 subfamily C member 12)
- Or1e32 (olfactory receptor family 1 subfamily E member 32)
- Or2l13 (olfactory receptor family 2 subfamily L member 13)
- Or11h4 (olfactory receptor family 11 subfamily H member 4)
- Or2w1 (olfactory receptor family 2 subfamily W member 1)
- Or5k1b (olfactory receptor family 5 subfamily K member 1B)
- Or10g9 (olfactory receptor family 10 subfamily G member 9)
- Or1e17 (olfactory receptor family 1 subfamily E member 17)
- Or8b3b (olfactory receptor family 8 subfamily B member 3B)
- Or2at4 (olfactory receptor family 2 subfamily AT member 4)
- Or1a1b (olfactory receptor family 1 subfamily A member 1B)
- Or10x1 (olfactory receptor family 10 subfamily X member 1)
- Or51e2 (olfactory receptor family 51 subfamily E member 2)
- Or11h6 (olfactory receptor family 11 subfamily H member 6)
- Or1e22 (olfactory receptor family 1 subfamily E member 22)
- Or4f4b (olfactory receptor family 4 subfamily F member 4B)
- Or1e29 (olfactory receptor family 1 subfamily E member 29)
- Or2c1 (olfactory receptor family 2 subfamily C member 1)
- Or2b11 (olfactory receptor family 2 subfamily B member 11)
- Or1e33 (olfactory receptor family 1 subfamily E member 33)
- Or4f4-ps1 (olfactory receptor family 4 subfamily F member 4, pseudogene 1)
- Or56a4 (olfactory receptor family 56 subfamily A member 4)
- Or13c3 (olfactory receptor family 13 subfamily C member 3)

Exact source: R-MMU-381753
